Gene-disease associations from all sources, text mining included, DisGeNET
Organism: Homo sapiens
Each line gives the genes, then the name.

ACE -> ANGIOTENSIN I-CONVERTING ENZYME, BENIGN SERUM INCREASE
HP, TXNL4B, HPR -> ANHAPTOGLOBINEMIA
ALPK1 -> ANHIDROSIS, FAMILIAL GENERALIZED, WITH ABNORMAL OR ABSENT SWEAT GLANDS
ITPR2 -> ANHIDROSIS, ISOLATED, WITH NORMAL SWEAT GLANDS
TRIM44 -> ANIRIDIA 3
PAX6 -> ANIRIDIA, ATYPICAL
EYA1 -> ANTERIOR SEGMENT ANOMALIES AND CATARACT
EYA1, SIX1 -> ANTERIOR SEGMENT ANOMALIES WITH OR WITHOUT CATARACT
PITX3, FOXE3, TSC1 -> ANTERIOR SEGMENT DYSGENESIS 1
PITX2 -> ANTERIOR SEGMENT DYSGENESIS 4, PETERS ANOMALY SUBTYPE
PAX6 -> ANTERIOR SEGMENT DYSGENESIS 5, MULTIPLE SUBTYPES
PAX6 -> ANTERIOR SEGMENT DYSGENESIS 5, PETERS ANOMALY SUBTYPE
CYP1B1, CYP1B1-AS1 -> ANTERIOR SEGMENT DYSGENESIS 6
PXDN, PTCH1, ATOH7 -> ANTERIOR SEGMENT DYSGENESIS 7
CPAMD8 -> ANTERIOR SEGMENT DYSGENESIS 8
SERPINA3 -> ANTICHYMOTRYPSIN BOCHUM 1 PHENOTYPE
SERPINC1 -> ANTICOAGULANT DISORDERS
MAOA -> ANTISOCIAL BEHAVIOR, SUSCEPTIBILITY TO
POR -> ANTLEY-BIXLER SYNDROME WITH GENITAL ANOMALIES AND DISORDERED STEROIDOGENESIS
COL3A1 -> AORTIC ANEURYSM, FAMILIAL ABDOMINAL 1
LOX, SRFBP1 -> AORTIC ANEURYSM, FAMILIAL THORACIC 10
FOXE3 -> AORTIC ANEURYSM, FAMILIAL THORACIC 11, SUSCEPTIBILITY TO
MYLK, MYLK-AS1 -> AORTIC ANEURYSM, FAMILIAL THORACIC 7
PRKG1 -> AORTIC ANEURYSM, FAMILIAL THORACIC 8
MFAP5 -> AORTIC ANEURYSM, FAMILIAL THORACIC 9
SMAD6, TBX5 -> AORTIC VALVE DISEASE 2
KRAS -> APLASIA CUTIS CONGENITA WITH EPIBULBAR DERMOIDS
IFNG, SBDS, IFNG-AS1 -> APLASTIC ANEMIA, SUSCEPTIBILITY TO (finding)
APOE -> APOE2 VARIANT PHENOTYPE
APOE -> APOE2-DUNEDIN PHENOTYPE
APOE -> APOE3(-)-FREIBURG PHENOTYPE
APOE -> APOE4 VARIANT PHENOTYPE
APOE -> APOE4(+) PHENOTYPE
APOE -> APOE5 VARIANT
APOA1, APOA1-AS -> APOLIPOPROTEIN A-I (BALTIMORE) PHENOTYPE
APOA1 -> APOLIPOPROTEIN A-I (GIESSEN) PHENOTYPE
APOA1, APOA1-AS -> APOLIPOPROTEIN A-I (MARBURG) PHENOTYPE
APOA1 -> APOLIPOPROTEIN A-I (MILANO) PHENOTYPE
APOA1, APOA1-AS -> APOLIPOPROTEIN A-I (MUNSTER3B) PHENOTYPE
APOA1, APOA1-AS -> APOLIPOPROTEIN A-I (MUNSTER3C) PHENOTYPE
